# lobula tangential neuron LT4

Organism: Drosophila melanogaster
Source: Alliance of Genome Resources curated wild-type expression

A lobula tangential neuron that enters the lobula through its proximal side where it arborizes to cover much of layer 5 and 6 with distinctive bleb-type terminals from which short fine terminal branches project. It is a glutamatergic neuron (Raghu and Borst, 2011).

Genes expressed here (1):
- VGlut (Vesicular glutamate transporter): (adult stage, in situ reporter) PMID:21573163

Identifier: FBbt:00003863
Synonyms: lobular tangential neuron LT4; LT4
Parent terms: is a lobula tangential neuron; is a adult glutamatergic neuron
